Gene list: NOL12
Species: Homo sapiens
Database: Enrichr library huMAP
Set type: proteins that physically interact with the named protein or belong to its complex
Resource: http://proteincomplexes.org/

Genes (47):
BRIX1 CCDC137 DDX21 DDX24 DDX27 DDX31 DDX56 DHX30 DHX57 DKC1 EBNA1BP2 FTSJ3 FYTTD1 GNL3 GTPBP4 GZF1 IMP3 LARP7 LIN28B LLPH LYAR MPHOSPH10 MYBBP1A NIP7 NOC3L
NOP16 NOP53 NSA2 NSD2 PES1 PURA RBM28 REXO4 RPF2 RPL17 RPL26 RPL26L1 RPL7L1 RPS13 RPS24 RPS5 RRP8 RRS1 SURF6 TENT4B ZC3HAV1 ZNF771
